# CodY – BCAA Limitation iModulon

Organism: Bacillus subtilis 168
Source: iModulonDB, dataset nicolas
Method: independent component analysis of an RNA expression compendium
Expression variance explained: 2.55%

Member genes:
- amhX (BSU_03010): amidohydrolase [Function unknown]
- S107 (new_325190_325277_c): 5'UTR of amhX
- ycgA (BSU_03020): unknown [Function unknown]
- S329 (new_1023253_1023349): 5'UTR of bcaP
- bcaP (BSU_09460): branched-chain amino acid transporter
- yhjB (BSU_10450): unknown [Amino acid transport and metabolism]
- yhjC (BSU_10460): unknown [Function unknown]
- appD (BSU_11360): oligopeptide [SW|ABC transporter ](ATP-binding protein)) [Inorganic ion transport and metabolism]
- appF (BSU_11370): oligopeptide [SW|ABC transporter ](ATP-binding protein) [Amino acid transport and metabolism]
- appB (BSU_11390): oligopeptide [SW|ABC transporter] (permease) [Inorganic ion transport and metabolism]
- appC (BSU_11400): oligopeptide [SW|ABC transporter] (permease) [Amino acid transport and metabolism]
- dppA (BSU_12920): D-alanyl-aminopeptidase [Amino acid transport and metabolism]
- dppB (BSU_12930): dipeptide [SW|ABC transporter] (permease)
- dppC (BSU_12940): dipeptide [SW|ABC transporter] (permease)
- dppD (BSU_12950): dipeptide [SW|ABC transporter ](ATP-binding protein)
- dppE (BSU_12960): dipeptide [SW|ABC transporter] (dipeptide-binding protein)
- ykfA (BSU_12970): unknown [Defense mechanisms]
- ykfB (BSU_12980): L-Ala-D/L-Glu epimerase [Cell wall/membrane/envelope biogenesis]
- ykfC (BSU_12990): D-glutamyl-L-amino acid peptidase [Cell wall/membrane/envelope biogenesis]
- ykfD (BSU_13000): unknown
- S506 (new_1461473_1462812_c): 3'UTR of ykwB
- ykwB (BSU_13940): unknown [Transcription]
- yocS (BSU_19350): putative sodium-dependent transporter [Function unknown]
- glcD (BSU_28680): probably glycolate oxidase subunit [Energy production and conversion]
- S1208 (new_3239640_3239929): 5'UTR of nupN
- nupN (BSU_31540): lipoprotein, part of guanosine transporter [Function unknown]
- nupO (BSU_31550): [SW|ABC transporter] for guanosine [Function unknown]
- nupP (BSU_31560): [SW|ABC transporter] for guanosine [Function unknown]
- nupQ (BSU_31570): [SW|ABC transporter] for guanosine [Function unknown]
- S1209 (new_3244617_3244738): intergenic region
- yuiA (BSU_32090): unknown
- S1413 (new_3769109_3769193_c): 5'UTR of ureA
- vpr (BSU_38090): minor extracellular serine protease [Post-translational modification, protein turnover, and chaperones]
- yxbC (BSU_39880): unknown [Function unknown]
- S1534 (new_4096991_4097415): independent transcript
- yxbB (BSU_39890): putative S-adenosyl-L-methionine-dependent methyltransferase
- yxbA (BSU_39900): putative D-aspartate ligase [Function unknown]
- yxnB (BSU_39910): unknown
- asnH (BSU_39920): asparagine synthase (glutamine-hydrolysing) [Amino acid transport and metabolism]
- yxaM (BSU_39930): unknown [Intracellular trafficking and secretion]

Regulator: CodY
Function: Uptake of di-/oligopeptides, uptake of guanosine, cell wall metabolism
Category: Amino Acids
Overlap with the known regulon: precision 88%, recall 15%
